Organism: Mus musculus
Source: DoRothEA, low-confidence levels D and E
Confidence scale: A (highest, curated) to E (lowest, predicted from motifs or co-expression)

Confidence E, positive mode of regulation (660):
1110059G10Rik 1700016H13Rik 1700025G04Rik 1810055G02Rik 5730455P16Rik Abat Abraxas1 Acacb Acadsb Acat1 Acbd5 Actr3 Adamts9 Add1 Adgra3 Adh5 Adhfe1 Adi1 Aff1 Aff2 Agbl5 Aggf1 Agl AK157302 Akap7
Aldh18a1 Aldh2 Aldh6a1 Aldh7a1 Alg3 Amfr Amotl2 Ank2 Ankrd28 Ano5 Antxr2 Anxa9 Ap3s2 Apbb2 Aph1b Aph1c Appbp2 Appl2 Ar Arf4 Arhgap35 Arhgdia Arhgef37 Arid1b Arid4a
Arl3 Arl6ip5 Arpc5l Asb8 Ash1l Ash2l Atad3a Atg14 Atl1 Atmin Atosa Atp1a2 Atp6v1e2 Atp6v1h Atp9a Atpaf1 Atxn1l Atxn7l3b B4gat1 Bace1 Batf3 Bbs12 Bbs2 Bbx BC004004
Bcas3 Bckdhb Bex4 Bex6 Bhlhb9 Bicral Bivm Bkgd Bltp1 Bpnt1 Brd3 Brox Btbd8 Btd Cab39l Cables1 Cacna2d1 Cacul1 Calb1 Calcoco1 Calcoco2 Caml Capn7 Cbarp Cbr4
Cbx7 Ccdc167 Ccdc25 Ccng1 Ccser2 Cd99l2 Cdh2 Cdk19 Cdkn3 Cdnf Cdon Cds2 Celf2 Cep126 Cep68 Chd6 Chmp3 Chpt1 Cilk1 Cimap3 Cirsr Ckap4 Clasp1 Clic1 Clpx
Coa5 Coq6 Coq8a Cox11 Crebbp Crebrf Crot Cryzl1 Csde1 Ctsf Cul2 Cul4b Cul5 Cxxc4 Cyb5d2 Cyp39a1 D5Ertd579e Dbt Dcaf6 Dcbld2 Dcph1 Dcun1d1 Ddhd2 Ddx39a Dema1
Dennd2d Dennd6a Deptor Dera Dhtkd1 Dhx40 Dip2c Dis3l Disp1 Dixdc1 Dmac2l Dmgdh Dnaaf9 Dnajb11 Dnajc13 Dnajc18 Dnase2a Dpm2 Dpp8 Dstyk Dusp19 Dym Dync2h1 Eef2k Egfr
Eid1 Eif4b Eif4e3 Eif4ebp2 Eif5a Ep300 Epb41l5 Ercc5 Evc Exd2 Fam117b Fam13b Fam13c Fam161a Fam168a Fam168b Fam204a Fam217b Fam8a1 Fbxl17 Fbxl20 Fbxl3 Fbxl5 Fbxo21 Fbxo25
Fbxo32 Fbxo9 Fbxw2 Fbxw4 Fech Fgd6 Fhip2a Fkbp1a Fkbp2 Flot1 Fnip1 Foxn3 Foxo3 Foxo4 Foxred2 Fto Fyco1 Gale Gars1 Gde1 Get1 Ggnbp2 Ghr Gid4 Ginm1
Glg1 Gnl3 Gnptab Golgb1 Gpd1l Gpld1 Gprasp2 Grb10 Greb1l Gtf2ird2 H13 H2az2 Hacl1 Hbp1 Heatr5b Hectd1 Herc1 Herc2 Hibadh Hint3 Hlf Hoga1 Hsd17b11 Hspa5 Hykk
Ica1l Ifitm1 Ifitm2 Ifitm3 Ifitm6 Ifitm7 Ift22 Ift38 Ift54 Ift70a1 Ift70a2 Ift70b Iftap Igfbp4 Impact Inpp5a Insr Ipp Iqcn Iqsec1 Irak1bp1 Isca1 Ivd Jmy Kat14
Kat6b Kat7 Kbtbd3 Kcnb1 Kctd18 Kctd3 Kdm3b Kif13a Kif1b Kit Kiz Klhdc10 Klhdc2 Klhdc3 Klhl10 Klhl24 Klhl7 Ktn1 L2hgdh Lancl1 Large1 Ldlrad4 Lgr4 Limch1 Lin52
Lmnb2 Lpcat1 Lrig1 Lsm14b Lsm7 Lyar Lyplal1 Macrod2 Magi2 Maml3 Manf Map2k3 Map3k3 Marchf8 Marf1 Masp2 Mat2b Mavs Mbd5 Mbtps1 Mccc1 Mecp2 Med29 Methig1 Mettl1
Mfsd6 Mims2 Mindy1 Mitf Mkrn1 Mllt3 Mmut Moap1 Mob3b Mphosph8 Mrpl10 Mrpl12 Mrpl17 Mta3 Mtfp1 Mtnap1 Mvb12b Mxd4 Myo9a Nans Natd1 Nbea Nbr1 Ncoa2 Ncoa4
Ndrg2 Ndufa5 Nectin3 Nek7 Neo1 Nf1 Nfe2l1 Nfia Nipal3 Nipsnap2 Nkd2 Nme1 Nop10 Notch2 Nr3c2 Ntmt1 Ntpcr Nub1 Nubpl Nudt16 Nudt16l2 Numa1 Nup133 Nutf2 Nutf2-ps1
Nxt1 Oard1 Osbpl1a Osbpl9 Oscp1 Osgin2 Otud7b Oxr1 Paip2b Pard3 Pard3b Pbld1 Pbld2 Pbp2 Pbx1 Pbxip1 Pcm1 Pcmtd1 Pcyox1 Pdgfc Pdk2 Pdzd2 Pdzrn3 Pex1 Pex11a
Pex19 Phf7 Phkb Phlda2 Phlpp1 Pias1 Pign Pigp Pik3r1 Pink1 Pinx1 Pkd2 Pla2g12a Plaur Plekha5 Plekhh2 Plekhm3 Pnp Pnp2 Polr3d Ppara Ppm1a Ppm1b Ppm1k Ppm1l
Ppp1r14b Ppp1r36 Ppp1r9a Ppp2r5c Prkab2 Prkag1 Prkn Prmt1 Prune1 Psip1 Psme4 Ptch1 Ptgir Ptgr2 Ptma Ptpn11 Ptpn13 Ptpn4 Ptpra Pum3 Pxmp4 Pycr1 R3hdm4 Rab4a Rab9b
Rabgap1 Rad17 Rad21 Rad50 Ranbp3l Rbl2 Rbm43 Rbsn Rcbtb1 Rcor3 Relt Reps2 Rere Rfc1 Rhoc Rmdn1 Rmnd5a Rnf103 Rnf115 Rnf14 Rnf141 Rnf150 Rnf170 Rnf20 Rnf38
Rprd2 Rps6ka5 Rragb Rrbp1 Rsf1 Rwdd2a Rwdd2b S100a11 S100a16 Sall2 Sap130 Sap30l Satb1 Scp2 Scrn1 Scrn3 Sdf2l1 Sec22c Sec61b Secisbp2l Selenop Senp2 Serinc1 Serinc3 Serpinh1
Sesn1 Setd7 Sh3bgrl3 Sh3d19 Shmt2 Sin3a Sirt1 Skor1 Slc12a6 Slc16a3 Slc25a22 Slc25a23 Slc25a38 Slc25a40 Slc25a42 Slc25a46 Slc38a5 Slc49a4 Slc52a2 Slc66a3 Slu7 Smad4 Smarca1 Smarca2 Smcr8
Smg6 Smim14 Snrpg Snx29 Sos2 Sowaha Sp4 Spata6 Srm St13 St6galnac4 Stag2 Suox Suv39h1 Tada2b Tagln2 Tars3 Tatdn3 Tbc1d2b Tbcel Tcaf1 Tcaim Tctn2 Tead1 Tead4
Tecta Tef Tes3-ps Tfb1m Tgoln1 Thnsl2 Thoc6 Thrb Thumpd1 Timm8a1 Timp1 Tirap Tlcd4 Tlk1 Tmed8 Tmed9 Tmem106b Tmem117 Tmem14c Tmem182 Tmem192 Tmem220 Tmem245 Tmem252 Tmt1a
Tmt1a2 Tmt1a3 Tmx4 Tnks Tns1 Togaram1 Tom1l1 Tom1l2 Top2b Tor1aip1 Tpr Trim23 Triqk Trmt1l Trmt2b Tshz1 Tspan8 Tspyl4 Tspyl5 Ttc21b Ttc28 Ttc8 Tub Txndc16 Ube2g1
Ube4b Ubr3 Ubr5 Ubxn7 Ulk2 Unkl Upp1 Usf3 Usp13 Usp19 Usp27x Usp34 Usp46 Uvrag Vapb Vasp Vezf1 Vps11 Vps39 Vsig10 Vwa8 Vxn Wars1 Wasf2 Wbp4
Wdfy3 Wdr19 Wdr31 Wdr48 Wdtc1 Wipi2 Wwp1 Xpc Xpo7 Xrn1 Ypel1 Ypel2 Ypel5 Zbed3 Zbtb4 Zbtb44 Zbtb8a Zdhhc4 Zer1 Zfp106 Zfp362 Zfp407 Zfp426 Zfp652 Zfp664
Zfp704 Zfp740 Zfp827 Zfyve1 Zfyve9 Zhx3 Zkscan2 Zkscan8 Zmynd11 Zyg11b

Transcription factor: Tfdp2 (transcription factor Dp 2)
